Gene list: retinal cone cell differentiation (GO:0042670)
Species: Drosophila melanogaster
Database: FlyEnrichr library GO Biological Process GeneRIF Predicted zscore
Set type: genes predicted for the term from their co-expression with genes already linked to it

Genes (110):
pk comm DCP2 esn tkv Cirl grn hid hh rst ewg Ptp10D mirr TBPH PlexB knk Gli S dpp sdk rols rt uif ihog AGO1
Sema2b nkd B-H1 dac stan Toll-7 Tollo H15 fz mid wnd heph drl kkv ato sano en bou Dlish Fas3 E(spl)m8-HLH so dlp ec 18w
eyg fz2 Inx2 Inx3 Sxl E(spl)m7-HLH ci salm Dad fj noc T48 Lrt N EcR lbl wg trn br jing CtBP klar nmo ths sinu
Dll vari psq B-H2 hth CBP grh gukh E(spl)mgamma-HLH ft dally crb gl ogre ab sas Nrg Egfr shg emc fw Psi chn Cad96Ca sdt
pyd Wnt5 numb robo2 ed Cad99C hbs Nrx-IV ds bowl
